Gene list: PMC3137639__F5
Species: Homo sapiens
Database: Harmonizome dataset PFOCR Pathway Figure Associations 2024
Description: Akt-RSK-S6-kinase Signaling Networks Activated by Oncogenic Receptor Tyrosine Kinases (Pathway Figure Optical Character Recognition, )
Study: PMC3137639
Link: https://pfocr.wikipathways.org/figures/PMC3137639__F5.html
Set type: pathway
Association: protein-pathway associations extracted from figures in published literature
Measurement: association by literature curation

Genes (58):
AKT1S1, ARHGAP19, ARHGEF12, BAD, BRD1, BRD2, CABLES1, CCT2, CD2AP, DNAJC2, DSP, EDC3, EGFR, EIF4ENIF1, EPHA2, FGFR2, FOXO3, FRS2, GOLGA4, GSK3A, GSK3B, GTF3C1, IRS1, IWS1, KIF21A,
LARP1, LMO7, MEPCE, MTOR, NDRG1, NDRG2, NDRG3, OXR1, PANK2, PDGFRA, PFKFB2, PKD2, PPP1R12A, REPS1, RICTOR, RPS6, SEMA4B, SGTA, SLC20A2, SLC9A1, SP100, STX12, STX7, SVIL, TAF3,
TBC1D1, TBC1D4, TCF12, TCF3, TSC2, UBR4, UBXN4, WNK1
